Gene set: cilp
Organism: Homo sapiens
Source: Harmonizome dataset GeneRIF Biological Term Annotations
Set type: biological term
Association: gene-biological term associations from literature-supported statements describing functions of genes
Measurement: association by literature curation
cartilage intermediate layer protein, nucleotide pyrophosphohydrolase. Major alterations in the composition of the cartilage extracellular matrix occur in joint disease, such as osteoarthrosis. This gene encodes the cartilage intermediate layer protein (CILP), which increases in early osteoarthrosis cartilage. The encoded protein was thought to encode a protein precursor for two different proteins; an N-terminal CILP and a C-terminal homolog of NTPPHase, however, later studies identified no nucleotide pyrophosphatase phosphodiesterase (NPP) activity. The full-length and the N-terminal domain of this protein was shown to function as an IGF-1 antagonist. An allelic variant of this gene has been associated with lumbar disc disease. [provided by RefSeq, Sep 2010] (NCBI Entrez Gene Database, 8483)

Genes (3):
- CILP (cartilage intermediate layer protein)
- SMAD3 (SMAD family member 3)
- TGFB1 (transforming growth factor beta 1)
